GO term: positive regulation of MAP kinase activity
Species: Gallus gallus
Database: Gene Ontology annotations
Description: Any process that activates or increases the frequency, rate or extent of MAP kinase activity.
Identifier: GO:0043406
Synonyms: positive regulation of mitogen activated protein kinase activity; positive regulation of mitogen-activated protein kinase activity; up regulation of MAPK activity; up-regulation of MAPK activity; upregulation of MAPK activity
Parent terms: is a regulation of MAP kinase activity; is a positive regulation of MAPK cascade; is a positive regulation of protein serine/threonine kinase activity
Child terms with annotated genes: positive regulation of JUN kinase activity (1)
Aspect: biological process
Evidence codes: ISS sequence or structural similarity

Genes annotated directly (1):
- TENM1 (teneurin transmembrane protein 1): involved in, ISS

Further genes annotated to more specific terms (1):
FZD4
